Organism: Sus scrofa
Source: Gene Ontology annotations
Aspect: biological process
Evidence codes: IEA electronic annotation

Genes annotated directly: involved in, IEA (5):
- EPHA4 (EPH receptor A4)
- FIGNL2
- INPP5F (inositol polyphosphate-5-phosphatase F)
- KREMEN1 (kringle containing transmembrane protein 1)
- RTN4R (reticulon 4 receptor)

GO term: negative regulation of axon regeneration
Any process that stops, prevents, or reduces the frequency, rate or extent of axon regeneration.
Identifier: GO:0048681
Synonyms: down regulation of axon regeneration; down-regulation of axon regeneration; downregulation of axon regeneration
Parent terms: is a negative regulation of response to external stimulus; is a regulation of axon regeneration; is a negative regulation of neuron projection regeneration; is a negative regulation of response to wounding
Regulates: negatively regulates axon regeneration
